Compounds and their targets, Probes & Drugs
Organism: Homo sapiens
Each line gives the genes, then the name.

ACHE (biochemical pActivity 4.22; cellular pActivity 4.26) -> HI-6
ACHE (biochemical pActivity 4.25); BCHE (biochemical pActivity 8.22) -> PD185925
ACHE (biochemical pActivity 4.33); BCHE (biochemical pActivity 5.0) -> VAGANINE D
ACHE (biochemical pActivity 4.37); BCHE (biochemical pActivity 6.9) -> N,N'-(1',2'-ethylene)-bis-(-)-nor-MEP
ACHE (biochemical pActivity 4.38); BACE1 (biochemical pActivity 4.61); BCHE (biochemical pActivity 5.28) -> Kurarinone
ACHE (biochemical pActivity 4.42); BCHE (biochemical pActivity 4.19) -> WAY-334680
ACHE (biochemical pActivity 4.46); BCHE (biochemical pActivity 5.47) -> AS-1397
ACHE (biochemical pActivity 4.52); BCHE (covalent; biochemical pActivity 4.52) -> PD169758
ACHE (biochemical pActivity 4.53); BCHE (biochemical pActivity 4.17) -> AZADIRACHTIN
ACHE (biochemical pActivity 4.55) -> Aflatoxin B1
ACHE (biochemical pActivity 4.55); REP (biochemical pActivity 4.0) -> Epigallo Catechin Gallate
ACHE (biochemical pActivity 4.57) -> GANODEROL B
ACHE (biochemical pActivity 4.57); BCHE (biochemical pActivity 4.0) -> PD183405
ACHE (biochemical pActivity 4.58); CYP3A4 (biochemical pActivity 4.6) -> ORSELLINIC ACID
ACHE (biochemical pActivity 4.59) -> LUCIDENIC ACID N
ACHE (biochemical pActivity 4.6); PTGS1 (biochemical pActivity 4.19); MAOA (cellular pActivity 6.36) -> OSTHENOL
ACHE (biochemical pActivity 4.62) -> LUCIDENIC ACID A
ACHE (biochemical pActivity 4.63) -> PD197605
ACHE (biochemical pActivity 4.63); BCHE (biochemical pActivity 5.21) -> PD187314
ACHE (biochemical pActivity 4.64); BCHE (biochemical pActivity 4.58) -> PD242291
ACHE (biochemical pActivity 4.65); BCHE (biochemical pActivity 4.6) -> PD242288
ACHE (biochemical pActivity 4.67); BCHE (biochemical pActivity 6.98) -> N,N'-(1',4'-butylene)-bis-(-)-nor-MEP
ACHE (biochemical pActivity 4.68); HMGCR (biochemical pActivity 5.07) -> GANODERIC ACID Y
ACHE (biochemical pActivity 4.7) -> Lycoramine
ACHE (biochemical pActivity 4.7); BCHE (biochemical pActivity 5.34) -> PD177932
ACHE (biochemical pActivity 4.71) -> PD180606
ACHE (biochemical pActivity 4.73) -> CRYPTADINE B
ACHE (biochemical pActivity 4.73); BCHE (covalent; biochemical pActivity 7.47) -> PD234674
ACHE (biochemical pActivity 4.74) -> GANODERIC ACID E
ACHE (biochemical pActivity 4.75); BCHE (biochemical pActivity 4.66) -> NSC632841
ACHE (biochemical pActivity 4.75); CUT1 (covalent) -> PD139491
ACHE (biochemical pActivity 4.75; cellular pActivity 4.42) -> AChE-IN-23
ACHE (biochemical pActivity 4.76); BCHE (biochemical pActivity 5.34) -> PD218352
ACHE (biochemical pActivity 4.77); BCHE (covalent; biochemical pActivity 6.06) -> PD168472
ACHE (biochemical pActivity 4.77); LIPE (biochemical pActivity 7.64; cellular pActivity 7.55) -> HSL-IN-2
ACHE (biochemical pActivity 4.78); BCHE (biochemical pActivity 8.0) -> N,N'-(1',9'-nonylene)-bis-(-)-nor-MEP
ACHE (biochemical pActivity 4.79) -> LYSICAMINE
ACHE (biochemical pActivity 4.8) -> N-allylnorlitebamine
ACHE (biochemical pActivity 4.8); NCF1 (cellular pActivity 3.12) -> PD243016
ACHE (biochemical pActivity 4.82) -> PD180905
